# nuclear pore outer ring

Organism: Bos taurus
Source: Gene Ontology annotations
Aspect: cellular component
Evidence codes: IBA biological aspect of ancestor; IEA electronic annotation; ISS sequence or structural similarity

A subcomplex of the nuclear pore complex (NPC) that forms the outer rings of the core scaffold, a lattice-like structure that gives the NPC its shape and strength. In S. cerevisiae, the two outer rings each contain multiple copies of the following proteins: Nup133p, Nup120p, Nup145Cp, Nup85p, Nup84p, Seh1p, and Sec13p. In vertebrates, the two outer rings each contain multiple copies of the following proteins: Nup133, Nup160, Nup96, Nup75, Nup107, Seh1, Sec13, Nup43, Nup37, and ALADIN. Components are arranged in 8-fold symmetrical 'spokes' around the central transport channel. A single 'spoke', can be isolated and is sometimes referred to as the Nup84 complex (S. cerevisiae) or the Nup107-160 complex (vertebrates).

Genes annotated directly (8):
- NUP107 (nucleoporin 107): part of, IBA; IEA
- NUP133 (nucleoporin 133): part of, IBA; IEA
- NUP37 (nucleoporin 37): part of, IEA; IBA
- NUP43 (nucleoporin 43): part of, IEA
- NUP85 (nucleoporin 85): part of, IBA
- NUP98 (nucleoporin 98 and 96 precursor): part of, IEA
- SEC13 (SEC13 homolog, nuclear pore and COPII coat complex component): part of, ISS; IBA
- SEH1L (SEH1 like nucleoporin): part of, ISS; IBA

Identifier: GO:0031080
Synonyms: Nup107-120 complex; Nup107-160 complex; Nup84 complex
Parent terms: is a nuclear protein-containing complex; part of nuclear pore
